Organism: Homo sapiens
Source: Enrichr library MAGNET 2023
Set type: genes differentially expressed in disease samples or models against controls
Resource: https://magnet-winterlab.herokuapp.com/

Genes (65):
RBPJ WWP1 CD74 AP2A2 DSE CLTC SERINC3 DAB2 GAS7 ATF3 KLF4 AQP1 MAFB MS4A7 MRC1 SLAMF9 NFKBIZ FOSB CD33 PPP3CA MALAT1 CLEC12A ALOX5 IRF2BP2 EHD4
FRMD4B SDC3 IER2 RAB7B ATP2B1 HSPA1A MARCKSL1 JUN KLF2 ZFP36L1 PTMS MTSS1 TMEM176A WNK1 IGF1 METRNL DOK2 LIFR PF4 CD36 IGHM MAF CD81 KLF6 JUND
CLEC10A IGFBP4 MEF2C TMEM176B TUBB2A RTN4 FXYD2 CD163 SNX5 TXNIP CCL24 RND3 LPL CD93 EGR1

Gene set: MHCII+ Interstitial Macrophages 4 Culemann Et Al. 2019
